Organism: Canis lupus familiaris
Source: Gene Ontology annotations
Aspect: molecular function
Evidence codes: IBA biological aspect of ancestor; IEA electronic annotation

Genes annotated directly (1):
- ADSL (adenylosuccinate lyase): enables, IEA; IBA

GO term: N6-(1,2-dicarboxyethyl)AMP AMP-lyase (fumarate-forming) activity
Catalysis of the reaction: N6-(1,2-dicarboxyethyl)AMP = fumarate + AMP.
Identifier: GO:0004018
Parent terms: is a amidine-lyase activity
